regulation of neurotransmitter receptor activity
Homo sapiens, miEAA, miRPathDB GO Biological process mature

microRNAs (1):
- hsa-miR-548ad-3p
